# L-histidine catabolic process

Organism: Xenopus laevis
Source: Gene Ontology annotations
Aspect: biological process
Evidence codes: IEA electronic annotation

The chemical reactions and pathways resulting in the breakdown of L-histidine.

Genes annotated directly (3):
- hal.2.S (histidine ammonia-lyase, gene 2 S homeolog): acts upstream of or within, IEA
- hal.L (histidine ammonia-lyase, gene 1 L homeolog): acts upstream of or within, IEA
- hal.2.L (histidine ammonia-lyase, gene 2 L homeolog): acts upstream of or within, IEA

Identifier: GO:0006548
Synonyms: histidine breakdown; histidine catabolism; histidine degradation
Parent terms: is a amino acid catabolic process; is a aromatic amino acid catabolic process; is a imidazole-containing compound catabolic process; is a proteinogenic amino acid catabolic process
